Organism: Homo sapiens
Source: ChEA3 tissue library, skin
Content: genes co-expressed with the factor in samples of this tissue

Co-expressed genes (300):
CT45A1 CT45A6 CT45A3 MAGEA4 MAGEA10 CT45A5 RP3-406C18.2 UBBP4 CT83 LHX1 TRIM58 DSCR4 XAGE1B MAGEA2 CSAG2 XAGE1A TBX20 RP11-415I12.2 QRFPR CT45A7 RP11-341D18.5 CTD-2287O16.3 GTSF1 ARL14EPL PAGE2
MAGEA3 MGAT2P2 SOHLH2 HOMER2P1 GATA4 HSP90AA1 GTF2IP8 MAGEA11 HBE1 HSPE1P3 CT45A10 RP11-347H15.5 NAA11 PAGE5 IGFN1 TENT5D PCDHB6 GTF2IP3 SHQ1 CSAG4 MAGEA2B MAGEA6 LRFN1 CSAG1 NCOR1P2
AD000091.3 AC015922.5 CD70 MAGEA12 SSX2B MIX23P1 SLC25A24P2 CYP4F34P MGAT2P1 TEX36 EPHX4 OR51AB1P YWHAE CT45A8 NKX2-4 HNRNPA1 RP11-218E15.1 HNRNPA2B1 OR51B5 PCDHB17P OR2W3 E2F6P3 GPAT3 CACNG8 GEMIN6
CTD-2073O6.1 SCML2P1 OR8G5 NKX2-5 RP11-761N21.2 RP11-1035H13.3 CDH10 RP11-326I11.1 SCN1A RP11-313M3.1 LDHAL6CP RPL7L1P13 ART4 FARSBP1 PTCHD1 MTND2P31 CYCSP6 AC007919.18 CCDC198 RP11-271K11.1 DGKG EIF2S3 RP11-153M7.3 RP5-1000K24.2 CTAG1A
UCHL5 NBEAP3 RP11-402K9.1 WBP2NL HOXB4 FAM74A4 HTRA4 AC005281.1 SPAM1 MTND5P27 DUXAP8 RPL7P50 IQCJ-SCHIP1 OR51B4 ZNF98 PDCD6IPP2 BEND6 CSAG3 OR4F13P AC016712.2 NPM1 TCAM1P MTND2P20 CH17-53B9.2 KCNK3
CDC20B FBXL21P MS4A13 MNX1 DHODH DGKB AC091654.7 BCL2L15 CRACR2A AARD CH17-472G23.2 PSPN NKX6-1 IZUMO3 AGXT EFL1P2 AC110926.4 RP11-362F19.2 WDR17 RPL31P11 ANKRD30B ABCB9 SCML2 KIR3DX1 ZFHX4
IGHVII-44-2 LILRA2 THUMPD1 SNAP91 HMGN2P3 PRR19 EFCAB6 POLR1G EYS SPANXN2 RP11-702C7.1 CSMD3 FAM161A FOXR2 VENTXP3 DARS2 AC013470.6 PACRGL BOLL RP11-586D19.1 NBPF6 RP11-77H9.1 SGO1P2 RORB PPIAP9
CFAP92 TMEM239 CFI ZNF257 NPM1P43 SPRED3 RAD9B RP11-44F14.1 RPL12P38 IQCF3 GCSHP2 OR5AK3P TMPRSS11BNL LYRM7 RP11-566K19.12 CCDC62 CTAG1B ANKRD55 PBOV1 RP11-61D1.3 HNRNPA1L3 LA16C-60H5.7 RP1-281H8.3 SLC9A4 CTD-2272G21.1
MKRN9P VSIG1 FRRS1L LCLAT1 CKS1BP3 DTWD2 RP11-167P23.4 MCIDAS MSANTD1 OTUD6A OR4A14P NPM1P46 GSTT4 KCNV1 ATP6V0D2 FCAR RIMS2 XRCC2 MOBP ANKRD62 NPFFR1 EIF5AL1 MTND6P8 CYP3A43 TECRL
STARD8 DNAJC22 TFPI CIROZ UQCRHL ZNF556 CT45A2 MTCO3P39 ACBD7 SRSF12 RP11-78H18.2 MYT1L CIBAR1P2 TCF23 MEFV RP11-451O18.1 IFT20 TMEM78 LINC02898 F2RL3 RHAG BEND2 RP11-1016B18.1 GRAMD4P3 ADH4
MARCKS ADAM29 AP002962.1 CHAF1B UGT2B15 RP11-745O10.4 PNMA8A AIRE BTF3P4 HTN3 LRTM1 TMPRSS12 RP11-146N23.1 AC087499.5 PMCHL1 ASGR1 ASB4 NPM1P10 RPL3P3 SFXN1 CHST6 ZNF385C COL28A1 COA7 HDIP1
FRG1FP NIFKP6 NALF1 SNTG1 CEACAM22P LDHAP5 RP11-15G8.1 LUZP2 DPRXP6 ABHD1 GABRR3 ZNF774 QTRT2 RP11-39H3.1 MACROD2 WFDC11 RPL7P47 SAGE1 IYD SYT5 RP11-9D8.1 RP11-213G2.5 AC008565.1 NF1P4 YIPF7

Transcription factor: WT1 (WT1 transcription factor)
